Structure: nucleus of the lateral recess
Species: Danio rerio
Database: Alliance of Genome Resources curated wild-type expression
Description: Is a diencephalic nucleus located in the caudal periventricular hypothalamus surrounding the lateral recess of the third ventricle.
Identifier: ZFA:0005339
Parent terms: is a diencephalic nucleus; part of caudal periventricular hypothalamus
Aspect: zebrafish anatomy

Genes expressed here (2):
- th2 (tyrosine hydroxylase 2): (Juvenile:Days 30-44, RNA in situ) PMID:20017209; (Larval:Day 5, RNA in situ) PMID:27539857
- slc6a3 (solute carrier family 6 member 3): (Juvenile:Days 30-44, RNA in situ) PMID:20017209
